Signature: Thyroid_Forberg05_35genes
Species: Homo sapiens
Database: GeneSigDB
Description: Table 2 Genes with increased expression in parathyroid adenomas (T1?T8) vs normal parathyroids (N1 and N2). *Gene ontology description according to the NetAffxTM analysis center: http://www.affymetrix.com/analysis/index.affx
Tissue: Thyroid
Study organism: Human
Platform: affy_HG-U95Av2
Source paper: PMID 15757864, Table21

Genes (30):
- CRABP2 (cellular retinoic acid binding protein 2)
- MALL (mal, T cell differentiation protein like)
- TSPAN1 (tetraspanin 1)
- PLAT (plasminogen activator, tissue type)
- NPC1 (NPC intracellular cholesterol transporter 1)
- CD200 (CD200 molecule)
- TTR (transthyretin)
- CCN2 (cellular communication network factor 2)
- SORBS2 (sorbin and SH3 domain containing 2)
- ITGA1 (integrin subunit alpha 1)
- MAOA (monoamine oxidase A)
- IL27RA (interleukin 27 receptor subunit alpha)
- PRLR (prolactin receptor)
- LIPA (lipase A, lysosomal acid type)
- TMBIM6 (transmembrane BAX inhibitor motif containing 6)
- PDLIM1 (PDZ and LIM domain 1)
- NR1D2 (nuclear receptor subfamily 1 group D member 2)
- CCND1 (cyclin D1)
- H2BC21 (H2B clustered histone 21)
- EMP3 (epithelial membrane protein 3 (MAM blood group))
- ANXA4 (annexin A4)
- RP11-368J21.2
- SOX4 (SRY-box transcription factor 4)
- ARL6IP1 (ARL6 interacting reticulophagy regulator 1)
- JUN (Jun proto-oncogene, AP-1 transcription factor subunit)
- MBOAT2 (membrane bound glycerophospholipid O-acyltransferase 2)
- ADGRG6 (adhesion G protein-coupled receptor G6)
- KRT19 (keratin 19)
- RBPMS (RNA binding protein, mRNA processing factor)
- ARG2 (arginase 2)
